Disease: congenital aphakia-iris hypoplasia-microphthalmia-microcornea syndrome
Species: Homo sapiens
Database: GenCC gene-disease validity submissions
Identifier: MONDO:0850050

Genes (1):
- CRYAA (crystallin alpha A): supportive (autosomal dominant, Orphanet) PMID:32791987
